GOBP_INTERLEUKIN_15_MEDIATED_SIGNALING_PATHWAY
Mus musculus, MSigDB 2026.2.Mm, GO biological process

interleukin-15-mediated signaling pathway

Exact source: GO:0035723

Members (10):
- Cd4 (CD4 antigen)
- Jak3 (Janus kinase 3)
- Stat3 (signal transducer and activator of transcription 3)
- Stat5a (signal transducer and activator of transcription 5A)
- Il15ra (interleukin 15 receptor, alpha chain)
- Plcb1 (phospholipase C, beta 1)
- Il2rb (interleukin 2 receptor, beta chain)
- Il15 (interleukin 15)
- Il2rg (interleukin 2 receptor, gamma chain)
- Jak1 (Janus kinase 1)
